# autosomal recessive hyaline body myopathy

Organism: Caenorhabditis elegans
Source: Alliance of Genome Resources disease annotations
Evidence codes: IEA electronic annotation

A hyaline body myopathy that has material basis in compound heterozygous or homozygous mutation in MYH7 on 14q11.2.

Associated genes (4):
- myo-1 (Myosin-1): implicated via orthology, IEA based on MYH7 (Hsa)
- myo-2 (Myosin-2): implicated via orthology, IEA based on MYH7 (Hsa)
- myo-5 (MYOsin heavy chain structural genes): implicated via orthology, IEA based on MYH7 (Hsa)
- unc-54 (Myosin-4): implicated via orthology, IEA based on MYH7 (Hsa)

Identifier: DOID:0111268
Synonyms: autosomal recessive myosin storage congenital myopathy 7B; autosomal recessive myosin storage myopathy; CMYO7B; CMYP7B; congenital myopathy 7B; MSMB
Parent terms: is a autosomal recessive disease; is a hyaline body myopathy
